protein phosphatase regulator activity (GO:0019888)
Caenorhabditis elegans, WormEnrichr library GO Molecular Function GeneRIF

Set type: genes linked to the term through PubMed papers that mention both

Genes (11):
cdc-14, ced-12, ced-5, daf-18, dlk-1, lip-1, mtm-1, mtm-3, pph-4.1, ptp-3, rpm-1
